Organism: Mus musculus
Source: Gene Ontology annotations
Aspect: biological process
Evidence codes: IDA direct assay; IEA electronic annotation; IMP mutant phenotype

Genes annotated directly (4):
- Chrd (chordin): involved in, IMP PMID:12810603
- Crkl (Crk like proto-oncogene, adaptor protein): acts upstream of or within, IMP PMID:25565927
- Foxe1 (forkhead box E1): involved in, IEA
- Ednrb (endothelin receptor type B): involved in, IDA PMID:18199583; IMP PMID:18199583

GO term: chordate pharynx development
The process whose specific outcome is the progression of cordate pharynx over time, from its formation to the mature structure.
Identifier: GO:0160093
Parent terms: is a pharynx development
